Organism: Mus musculus
Source: miEAA, GO Annotations indirect mature

microRNAs (116):
mmu-miR-1192 mmu-miR-466i-5p mmu-miR-26b-5p mmu-miR-5132-5p mmu-miR-615-5p mmu-miR-15a-5p mmu-miR-10b-5p mmu-miR-706 mmu-miR-7a-5p mmu-miR-149-5p mmu-miR-129-2-3p mmu-miR-10a-5p mmu-miR-1948-3p mmu-miR-362-3p mmu-miR-331-3p mmu-miR-1191a mmu-miR-380-3p mmu-miR-301b-3p mmu-miR-466f-3p mmu-miR-26a-5p mmu-miR-186-5p mmu-miR-136-5p mmu-miR-294-3p mmu-miR-3470b mmu-miR-31-5p
mmu-miR-370-3p mmu-miR-181b-5p mmu-miR-101a-3p mmu-miR-590-3p mmu-miR-466i-3p mmu-miR-1199-5p mmu-miR-1930-5p mmu-miR-290a-5p mmu-miR-692 mmu-miR-146b-5p mmu-miR-466d-5p mmu-miR-294-5p mmu-miR-291b-3p mmu-miR-291a-3p mmu-miR-499-5p mmu-miR-92a-3p mmu-miR-1195 mmu-miR-448-5p mmu-miR-1950 mmu-miR-5135 mmu-miR-181a-5p mmu-miR-17-5p mmu-miR-495-3p mmu-miR-292a-5p mmu-miR-3073a-5p
mmu-miR-122-5p mmu-miR-694 mmu-miR-302d-3p mmu-miR-376b-3p mmu-miR-155-5p mmu-miR-3473d mmu-miR-34b-5p mmu-miR-324-3p mmu-miR-295-3p mmu-miR-543-3p mmu-miR-470-5p mmu-miR-686 mmu-miR-337-3p mmu-miR-1895 mmu-miR-9-5p mmu-miR-181c-5p mmu-miR-3071-5p mmu-miR-34a-3p mmu-miR-181d-5p mmu-miR-146a-3p mmu-miR-203-3p mmu-miR-539-5p mmu-miR-3059-5p mmu-miR-503-5p mmu-miR-544-5p
mmu-miR-758-3p mmu-miR-24-3p mmu-miR-362-5p mmu-miR-343 mmu-miR-339-5p mmu-miR-30e-5p mmu-miR-129-5p mmu-miR-509-5p mmu-miR-129-1-3p mmu-miR-466l-5p mmu-miR-17-3p mmu-miR-146a-5p mmu-miR-329-3p mmu-miR-137-3p mmu-miR-19b-3p mmu-miR-214-3p mmu-miR-3072-3p mmu-miR-302a-3p mmu-miR-691 mmu-miR-375-3p mmu-miR-463-3p mmu-miR-3097-3p mmu-miR-133a-5p mmu-miR-3064-3p mmu-miR-340-5p
mmu-miR-3061-3p mmu-miR-877-5p mmu-miR-3082-5p mmu-miR-20a-5p mmu-miR-466k mmu-miR-377-3p mmu-miR-34a-5p mmu-miR-3089-5p mmu-miR-717 mmu-miR-674-5p mmu-miR-295-5p mmu-miR-342-3p mmu-miR-139-5p mmu-miR-665-3p mmu-miR-124-3p mmu-miR-34c-5p

microRNA set: keratinocyte differentiation (GO:0030216)
